Carpenter syndrome
Danio rerio, Alliance of Genome Resources disease annotations

An acrocephalosyndactylia characterized by craniosynostosis, acrocephaly, obesity, syndactyly and polydactyly.

Identifier: DOID:0060234
Synonyms: ACPS 2; ACPS II; acrocephalopolysyndactyly type 2; acrocephalopolysyndactyly type II
Parent terms: is a acrocephalosyndactylia; is a syndrome
Child terms with annotated genes: Carpenter syndrome 1 (1); Carpenter syndrome 2 (1)
Evidence codes: IEA electronic annotation; TAS traceable author statement

Associated genes (1):
- megf8 (multiple EGF-like-domains 8): implicated, TAS PMID:23063620 | implicated via orthology, IEA based on Megf8 (Mmu)

Further genes annotated to more specific terms (1):
rab23
